# MicroRNA MIR188/532 family

Organism: Homo sapiens
Source: HGNC gene groups

References: PMID:22514329.

Members (3):
- MIR188 (microRNA 188)
- MIR532 (microRNA 532)
- MIR660 (microRNA 660)

Identifier: HGNC group 1805
Parent terms: subgroup of MicroRNAs (MIR)
